# Cd2ap

Organism: Mus musculus
Source: miEAA, miRTarBase mature

microRNAs (7):
mmu-miR-466k, mmu-miR-340-5p, mmu-miR-466i-5p, mmu-miR-466d-5p, mmu-miR-142a-3p, mmu-miR-466l-5p, mmu-miR-3102-5p
